R2TP complex
Arabidopsis thaliana, Gene Ontology annotations

A highly conserved protein complex comprised of two ATP-dependent DNA helicases (Rvb1p and Rvb2p in yeast, Pontin52 and Reptin52 in humans), Pih1p in yeast or PIH1D1 in humans, and Tah1 in yeast or RPAP3 in humans. The complex associates with Hsp90 and is thought to have a role in assembly of large protein or protein/nucleic acid complexes. In this role it is involved in multiple processes such as box C/D snoRNP biogenesis, phosphatidylinositol-3 kinase-related protein kinase (PIKK) signaling, RNA polymerase II assembly, and others.

Identifier: GO:0097255
Parent terms: is a protein-containing complex
Aspect: cellular component
Evidence codes: IBA biological aspect of ancestor

Genes annotated directly (2):
- AT3G49830 (P-loop containing nucleoside triphosphate hydrolases superfamily protein): part of, IBA
- RIN1 (P-loop containing nucleoside triphosphate hydrolases superfamily protein): part of, IBA
